# Subiculum

Organism: Mus musculus (genes given as human orthologs)
Source: Harmonizome dataset Allen Brain Atlas Adult Mouse Brain Tissue Gene Expression Profiles
Set type: tissue
Association: gene-tissue associations by differential expression of gene across tissues
Measurement: gene expression by in situ hybridization

The zone of transition between the parahippocampal gyrus and Ammon's horn of the hippocampus. (BRENDA Tissue and Enzyme Source Ontology, BTO_0003087)

High expression (171):
DIO3, GPR161, TSPAN13, GRP, SLC8A1, CHRD, PDE11A, PARM1, ENTREP2, HNRNPK, CCN3, EGLN3, SLC9A2, SERTM1, TRPC4, ROGDI, PCSK5, MYADM, GINS3, COBLL1, FIBCD1, HEBP1, MED24, ATP6V1G2, LACC1,
RPL22, ALOX12B, XPOT, NOTUM, SSTR4, ZNF260, NDST3, SLIT3, GMPPB, UIMC1, EPHA6, ERN2, AASDH, MMP16, SNX25, ZRANB3, NDEL1, GPN1, PLPBP, AP3B2, AFG3L2, ATP5MK, PABPC5, ABCE1, NPR3,
STK38, NFKBIZ, NDST4, DARS1, ZFP90, MAPK7, HSH2D, DIMT1, NCBP1, KSR1, STKLD1, BMAL2, CTSG, PTGES3L, AGBL4, GPKOW, GALNT9, UBXN2B, JAZF1, NR3C2, CRIM1, DDX54, CACNG8, SLC24A3, CLCN2,
NRP1, ANKEF1, MATR3, BRAF, CPSF6, SH3RF1, GPD2, PRPF39, FCRL1, MAPK8, FEZF2, CPT1C, RXRG, POLA2, TMEM200A, PTPRG, TMEM247, SPINK8, A1CF, CDH20, SLC4A7, IRX6, RAP2A, GMPR2, GOSR1,
NSMCE3, VPS26A, PGAM5, NBEA, TNRC6C, POLE4, RXFP1, GRIA2, RAB26, IPO11, RSPO2, DDX25, ARHGEF28, TNFAIP6, MAPK14, DOCK4, GTF2F1, CHRNA5, WDR13, TCEAL5, GRIN2A, TXNDC15, CYB5R1, C8orf34, DEPDC1B,
DGKG, C12orf57, APEX1, KNSTRN, ZNF648, API5, DDHD2, KPNA3, SAMD7, ZNF236, SDHB, CBR4, DCN, WARS2, ETV1, CHL1, GRIA1, RAB8B, HCN1, NGF, TAOK1, PODN, THRA, RITA1, NPPC,
SSBP2, BHLHE40, IP6K1, UNC5A, FBXW5, L3MBTL3, DR1, B3GALT2, TIPE3, IQGAP2, ELK1, GNG10, RPH3AL, MRPL55, FEM1A, PLPP6, COL20A1, ZNF226, KHDRBS3, PTPDC1, FOXG1

Low expression (192):
C1orf50, MEFV, FERMT3, ENDOG, SACK1E, KYAT1, KLHL25, TAF4B, SLCO1B3, DOK7, HFM1, PXK, MYRF, PHEX, IMMP2L, SDR9C7, ASB12, MARVELD3, CYTH4, RRAD, SCGB3A1, MRGPRG, PDP2, PBK, OR7C1,
NINJ2, SPRYD7, WBP2NL, ANKFN1, CASQ2, PIERCE1, MMP27, CYP3A7, OR52L1, ANXA5, RGS9BP, BEAN1, OGFOD3, ITGA3, GPR141, AIF1, VWA5B2, ANO6, MBIP, INSRR, PATE2, NCAPG, PAPPA, CAVIN4, PLEK,
WDFY4, OR7A17, PLAAT1, HHATL, F11, MYOM2, ZNF205, FXYD4, MBD5, HAPLN2, PPY, MAVS, TCEAL7, DHRS13, TAS2R41, OTOP3, TREX2, SLC1A7, ERICH1, NAT8, CCT8L2, ZSCAN29, NRG2, TMEM181, FPR2,
SYT6, GPR153, CD48, NKAIN3, BOK, ARRDC5, CLCA4, DCK, SCN10A, STK36, GOLGA4, LIPF, CYP2C9, MICAL3, FAM3B, GIPC2, PLBD2, SLC23A2, FHOD3, ENPEP, SLC25A25, CAPN5, REG1B, MMP1, CCDC47,
HAUS4, MESD, OR10V1, ACVR2B, GEMIN6, TJP3, ART3, SLC8A3, PSTPIP1, LPAR5, TBC1D25, MYO10, ITGAX, SPATC1L, WDR72, TLR2, TTF2, DNMT3B, POPDC2, FLT3LG, GLB1L, HBP1, CSDC2, HMGCLL1, HGS,
HYAL4, SCRN1, PLIN1, PGPEP1L, IRAK3, SPATA20, LRR1, DPY19L4, RTL8B, ZNF598, C1orf146, TPH1, ANO10, SPATA22, SLC38A10, TMEM145, TESPA1, TCF21, PKP3, S100A6, EPAS1, SPAST, TTC36, RTL8C, GNPDA2,
DNAH7, PLB1, FGF8, HERPUD1, SPP1, MOB3B, PRDX4, ZDHHC22, SYNGR4, MAB21L1, KRT26, TMEM45A, TSSK1B, GIMAP1-GIMAP5, OTX1, CUX2, ADAMTS10, GRIA4, PRPS1L1, TRIM50, PENK, TRIM42, HAS2, TMEM52, METRN,
OR13G1, TTK, SPOCK1, ZNF384, SLC26A5, FNDC11, PHACTR3, NFATC1, GULP1, KIF17, CAMK2D, DERL3, ABCA4, STYXL2, VPS51, IQCF1, EVA1A
